Organism: Homo sapiens
Source: Harmonizome dataset GO Molecular Function Annotations 2015
Set type: molecular function

Genes (11):
AGPAT3, AGPAT1, LPCAT2, GPAT3, AGPAT5, GPAT4, ABHD5, AGPAT2, AGPAT4, LCLAT1, MBOAT2

Gene list: lysophosphatidic acid acyltransferase activity
Catalysis of the transfer of acyl groups from an acyl-CoA to lysophosphatidic acid to form phosphatidic acid. (Gene Ontology, GO_0042171)
Link: http://amigo.geneontology.org/amigo/term/GO:0042171
